GO term: lifelong otolith mineralization
Species: Danio rerio
Database: Gene Ontology annotations
Description: The formation and growth of otoliths throughout the life of the organism. Otoliths are the large extracellular ear-stones of the fish inner ear, produced by precipitation of specific crystal forms of calcium carbonate on organic matrices. The otolith enlarges throughout the life of the fish, as layers of calcium carbonate are added.
Identifier: GO:0031174
Parent terms: is a otolith mineralization
Aspect: biological process
Evidence codes: IMP mutant phenotype

Genes annotated directly (3):
- ptenb (phosphatase and tensin homolog B): acts upstream of or within, IMP PMID:16193492
- ptena (phosphatase and tensin homolog A): acts upstream of or within, IMP PMID:16193492
- cldnj (claudin j): acts upstream of or within, IMP PMID:15925497
